iModulon: GlpR-2 iModulon
Species: Escherichia coli K-12 MG1655
Database: iModulonDB, dataset precise815
Regulator: GlpR
Category: Carbon Metabolism
Overlap with the known regulon: precision 83%, recall 56%
Method: independent component analysis of an RNA expression compendium
Expression variance explained: 0.07%

Member genes:
- glpA (b2241): anaerobic glycerol-3-phosphate dehydrogenase subunit A [Energy production and conversion]
- glpB (b2242): anaerobic glycerol-3-phosphate dehydrogenase subunit B [Energy production and conversion]
- glpC (b2243): anaerobic glycerol-3-phosphate dehydrogenase subunit C [Energy production and conversion]
- crp (b3357): DNA-binding transcriptional dual regulator CRP [Transcription]
- glpK (b3926): glycerol kinase [Nucleotide transport and metabolism]
- glpF (b3927): glycerol facilitator [Carbohydrate transport and metabolism]
